Organism: Homo sapiens
Source: Harmonizome dataset COMPARTMENTS Text-mining Protein Localization Evidence Scores
Set type: cellular component
Association: protein-cellular component associations from automated text-mining of biomedical literature
Measurement: association by text-mining

Genes (16):
XCL2, BCAT1, MMAB, MED4, INF2, YJU2B, ACADS, CLEC3B, MGAM, CLEC3A, CLEC2B, CLEC10A, CA2, GLUL, HSPD1, DNM2

Set: carboxysome
An organelle found in the Cyanobacteria consisting of a proteinaceous coat and enzymes for the fixation of carbon dioxide including mechanisms for the concentration of carbonate to increase the efficiency of fixation under low-carbon dioxide conditions. (Gene Ontology, GO_0031470)
